Transcription factor: ZNF691 (zinc finger protein 691)
Species: Homo sapiens
Database: ChEA3 tissue library, skin
Content: genes co-expressed with the factor in samples of this tissue

Co-expressed genes (300):
IFITM1, UBE2L6, CAMP, SUGCT, TMEM258, RPS19, TPI1, SIRPB2, DASS-161H22.6, ATP6V1G2-DDX39B, ROMO1, CIAPIN1, EIF6, CH507-42P11.2, RAET1G, UQCC2, PRDX2, APOBEC3H, XXBAC-BPG181B23.6, OR7E91P, BCAP31, SAA2-SAA4, PSME1, CCDC51, ECE2,
USP18, ELOB, SAA4, TMEM179B, RAE1, MRPL24, GOLT1A, AP1M2, SMIM22, NDUFB9, KRTCAP2, PSENEN, NOP10, PRR13, MRPS18A, DQX1, AC024592.12, COX6A1, EMG1, DUSP13B, MIF4GD, IFI35, OAS1, FXYD4, POLR1C,
GRPEL1, ATP6V1F, BTG4, RP11-208G20.2, NSMCE1, NDUFC2-KCTD14, SSR4, ATP5MC2, PPCDC, EDEM2, ANKRD13C-DT, HSF2BP, UQCR10, CDK5RAP1, NDUFA7, HMGCL, RP11-462H3.2, ERAL1, AL590763.16, MRPL27, CHMP4A, NR2C2AP, MYBPHL, RP11-411B6.6, MKRN2OS,
CPA5, ORMDL2, TMEM208, STYXL1, SYCE3, APEX2, TPI1P1, RP11-26H16.4, ZP4, PSME2, TMEM253, RABGGTA, PARS2, PSMC4, LAMTOR2, NOP16, C19orf53, ATP5MC1, SCNM1, ECH1, NBDY, OTUB1, POLR2I, RPP25L, POLR1H,
IFI27, DPCD, PPIE, RPP21, PUDPP1, DHRS1, GAST, UFD1, TRIM21, TVP23C-CDRT4, RNF113A, S100A11, SNU13, SDHAF2, VGLL1, OR7E62P, MEA1, FKBPL, SHLD1, PNKD, SLAMF9, MAD2L1BP, C6orf52, ISG20, DYNLRB1,
CYP2J2, PSMB3, RP11-402G3.3, WDR83OS, MRPL2, VAMP8, RP11-296A16.1, CDA, BOLA2B, RNF181, EXOSC5, RPS26, POLR2G, AAAS, COX14, RPL12P14, COPZ1, RANGRF, EIF3K, ACY1, SMIM26, WDR54, GOT1, NUTF2, POLR2F,
MRPL17, COX4I1, GJB5, ZP3, PGAP2, PSMB9, HIGD2A, EXOSC1, NLRP13, MRGPRX3, TRAPPC2L, CCDC167, MED27, ELL3, INTS9, TREM2, TMX2, NTPCR, RAB19, GOSR2, RPL36, NDUFC1, OR7E10P, MCRS1, NSFL1C,
EOLA2, IFI30, AUP1, ZSCAN5C, RP11-697E2.6, DRG1, CIAO2B, LYLDT1, ERI3, SERF2, NDUFA3, DGUOK, TRAPPC4, IFITM3, PSMB2, AGTRAP, CTD-2139B15.1, SF3B5, UBE2V1, TMEM265, PRDX5, TSTD1, FBXO16, ZFP57, WHR1,
PPP1R11, SYNGR4, RP4-539M6.19, RP11-544M22.13, M1AP, COX17, TREML1, AC245100.1, OSCP1, MRPS18B, SAP30BP, SYS1, CALR3, RP11-81A22.5, PDZK1IP1, RP11-1079J22.1, PCGF1, AIMP2, OR10P1, SYTL3, SAA2, LMAN2L, PMS2P1, ERGIC3, PSMB8,
ALOX5AP, SLC25A5, OR52K3P, HMOX2, FAM24B, TOMM5, COMMD1, SPATA32, SEC23B, CTNNBL1, AC096579.13, METTL1, CSNK2B, CCR3, MRPL21, COMMD9, MLX, COQ9, LSM2, HAX1, MANBAL, TIMM8A, NDUFA8, RPL36AL, ATP5PF,
SLC50A1, NDUFA9, BST2, SNX11, SMIM12, COX5B, MGST2, SNRPF, BIK, COX6B1, TMEM205, GNG5, ZSWIM3, NDUFA13, ULBP2, TMA7, EAF2, NDUFA12, EIF4E2, L3MBTL2, UBL5, OR13F1, PDRG1, KRTCAP3, APOBEC3C,
DAD1, SLC25A19, POLR2C, MED8, NDUFAF3, DHRS7B, NDUFA2, PSMB5, TRMT112, RNF114, ATP6V0D1, TM9SF4, DCP1B, ATOX1, TRAPPC1, PSMB7, CDH16, TWNK, TIMM17B, MRPL22, ADSL, ATP5ME, FMC1, OST4, MRPS21
